microRNA set: positive regulation of cell death (GO:0010942)
Species: Mus musculus
Database: miEAA, GO Annotations mature

microRNAs (1):
mmu-miR-155-5p
